Macrophage, Blood, Pancreatic Cancer
Mus musculus, CellMarker 2.0

Cell Ontology: CL:0000235
Papers: Targeting pancreatic cancer by TAK-981: a SUMOylation inhibitor that activates the immune system and blocks cancer cell cycle progression in a preclinical model. Gut 2022 (PMID 35074907)
Tissue: Blood
Condition: Pancreatic Cancer

Marker genes (1):
- Adgre1 (adhesion G protein-coupled receptor E1): reported as F4/80; experiment (PMID 35074907)
